# EGFR Transactivation by Gastrin

Organism: Homo sapiens
Source: Harmonizome dataset Reactome Pathways
Set type: pathway
Association: protein-pathway associations from curated pathways
Measurement: association by literature curation

Genes (9):
- EGFR (epidermal growth factor receptor)
- GRB2 (growth factor receptor bound protein 2)
- HBEGF (heparin binding EGF like growth factor)
- HRAS (HRas proto-oncogene, GTPase)
- KRAS (KRas proto-oncogene, GTPase)
- MMP3 (matrix metallopeptidase 3)
- NRAS (NRAS proto-oncogene, GTPase)
- PRKCA (protein kinase C alpha)
- SOS1 (SOS Ras/Rac guanine nucleotide exchange factor 1)

Link: http://www.reactome.org/PathwayBrowser/#/R-HSA-2179392
